Organism: Rattus norvegicus
Source: miEAA, GO Annotations indirect mature

microRNAs (1):
rno-miR-133a-3p

microRNA set: positive regulation of inclusion body assembly (GO:0090261)
